# NPC1L1

Organism: Homo sapiens
Source: miEAA, miRTarBase mature

microRNAs (20):
hsa-miR-6780a-5p, hsa-miR-5685, hsa-miR-6785-5p, hsa-miR-6779-5p, hsa-miR-4323, hsa-miR-149-3p, hsa-miR-30b-3p, hsa-miR-3689a-3p, hsa-miR-3689b-3p, hsa-miR-7154-3p, hsa-miR-4751, hsa-miR-6883-5p, hsa-miR-4728-5p, hsa-miR-3689c, hsa-miR-6799-5p, hsa-miR-335-5p, hsa-miR-5699-5p, hsa-miR-1273h-5p, hsa-miR-4690-3p, hsa-miR-7106-5p
